abnormal superior glossopharyngeal ganglion morphology
Mus musculus, Mouse Genome Informatics, Mammalian Phenotype annotations of single-gene genotypes

any structural anomaly of the upper, smaller ganglion of the glossopharyngeal nerve located at the jugular foramen

Identifier: MP:0001097
Synonyms: abnormal intracranial ganglion morphology; abnormal superior glossopharyngeal ganglia morphology; abnormal superior glossopharyngeal ganglion of the glossopharyngeal (IX) nerve morphology
Parent terms: is a abnormal glossopharyngeal ganglion morphology
Child terms with annotated genes: small superior glossopharyngeal ganglion (1)

Genes whose perturbation gives this phenotype (3):
- Mecom (MDS1 and EVI1 complex locus): Mecom<tm1Mmor>/Mecom<tm1Mmor> PMID:9256345
- Prdm12 (PR domain containing 12): Prdm12<tm1Ejbd>/Prdm12<tm1Ejbd> PMID:30917309
- Neurog1 (neurogenin 1): Neurog1<tm1And>/Neurog1<tm1And> PMID:9539122

Further genes annotated to more specific terms (1):
- Hoxa1 (homeobox A1)
